hsa-miR-556-3p
Homo sapiens, Harmonizome dataset TargetScan Predicted Conserved microRNA Targets

Link: http://www.targetscan.org/cgi-bin/targetscan/vert_70/targetscan.cgi?mirg=hsa-miR-556-3p
Set type: microRNA
Association: target gene-microRNA associations predicted using conserved miRNA seed sequences
Measurement: association by computational motif search

Genes (395):
CNNM4, KATNAL1, KCNH1, GPRIN1, KSR1, HINFP, SMC5, SOCS1, GPR180, CCDC85A, UNC5C, ELAVL1, MGME1, SLC26A9, SOX7, EHMT2, PTPRF, PI4K2B, NUAK1, RNF38, VTI1B, MTMR9, VDR, APLF, DCLK3,
MIGA1, MED18, ZZZ3, CNOT2, ITM2A, LOC100130705, KCTD4, GLO1, BRPF3, MEIS2, ASXL2, RAB32, RIBC1, DDR1, PTPRA, PPP2R5C, UPF1, KCNE5, BRD7, UGGT1, MC1R, TTC1, HECW1, ZNRF3, STX16,
RETNLB, SLC25A4, EPS8, IMPA2, CNGB3, ERCC6, SORD, NEUROG2, LAMA3, YBX3, VAMP8, SNAI3, MAGIX, MATR3, MAFB, NFATC4, SEC14L1, SECISBP2L, ZNF507, TRMT2B, NR2C2, LUZP4, SEPTIN8, HNF4G, NFYA,
HMBOX1, ZNF248, ZDHHC15, ZFHX4, DTX3L, ARCN1, TNFSF4, RAVER1, TWF1, SYT7, SHANK3, TAF1, AK4, TM9SF3, NPAS2, SLC24A2, TMEM106B, SYNPO2, SELENOI, LEF1, AGFG1, PPP1R15B, HOXD1, COL4A1, FMNL2,
RP2, POLR1B, B3GALNT1, CXCL14, ASCL1, RCOR1, KRAS, NR0B2, MGRN1, NCK2, USF3, ANKRD10, SLC7A8, MPZL2, CIAO2B, RPS23, HDAC1, CYBRD1, BCL3, DMP1, RFFL, IHH, IRF2BPL, PFKFB2, SAMD3,
CA6, CASZ1, EIF2S1, CLDN22, BECN1, NTN4, SETD5, GSPT1, AP4E1, TMBIM1, FBXO27, GRHL3, FBXW11, DICER1, CRTC1, PEX14, SIRPA, DTD2, EEIG2, ADRA2B, SEMA6A, PPP1R3B, HMGB2, PLEKHM3, KRTCAP3,
ARIH1, PURA, MSRB3, PLEKHA2, CRELD2, GPM6A, KIF3B, CDK2AP1, PCF11, TAOK1, RPL22, GADD45B, TMBIM4, CSNK1E, PALS1, ZNF618, ZNF207, NAMPT, TGFBI, ADGRB3, SYNE1, ACTR1B, UNC13B, IL18BP, KCNJ6,
TMEM107, DCAF7, SAFB, KDM2A, NPEPPS, BASP1, KRT32, PHAX, CSMD2, TSPAN5, CLIC1, ARHGAP20, STUM, VIP, KCNN4, MARS1, FYRD1, MAPK8IP3, RRAD, ADAMTS1, ZNF687, ROCK1, SH3BP5, ACTR3B, GNB1,
ZDHHC18, SMARCA4, DNALI1, SCAPER, CCDC102A, SGK3, PDPK1, BAZ1B, TRIO, C8orf44-SGK3, LHX6, PPFIBP2, PSMB9, PHF20L1, SMARCA5, MARK2, PARP8, CCNQ, TMEM167A, CSRNP3, HMGB3, SNX1, FBXO25, MGAT4B, RPL39,
HERC4, CACNG3, RAE1, DUSP8, PCGF2, KNOP1, CPSF7, PRDM6, DACT1, RBM10, SLC27A3, MAP2K4, HIVEP2, PGM2L1, BRD10, PPP1CB, TMEM237, DAB2IP, MEF2C, RPS8, TBX5, KLHL29, ADAMTSL3, AUTS2, SENP2,
BCL2L1, VEGFA, POC1B, CLCN5, AAK1, SYNGR1, TP53BP2, BACH1, IRAK1, CLDN7, ALG9, DDX54, NTNG1, CWC15, IGDCC4, SARS1, USP9X, CCDC88C, ACSL1, MNT, VSX2, C8orf88, TRIM66, CHMP2A, C11ORF48,
TRPS1, PTPN9, RAB14, CSK, ZNF276, ZNF148, HOXA1, RTN2, RGS12, SMAD3, EPS15, KCTD17, COL23A1, LAMTOR3, CPSF6, GGCX, TRERF1, JUN, PPP1R1B, WAC, STUB1, PRR15L, POLR2I, RAB6A, ANKS1B,
AP1S2, RCHY1, ZNF516, PCGF3, SP7, EVL, KDM5C, KCNAB1, CALML4, RTF1, PNPO, XKR6, AZI2, PAX4, PLAGL2, ZNF382, BRWD3, RBFOX1, ERBB4, EYA1, SDC1, ELAVL3, HMGCR, BMP7, RBM8A,
SLC22A23, PAM, HNRNPA2B1, PPP2R3A, TLE6, PPARGC1A, CREBZF, SMIM21, PLPPR5, GRIA4, BCLAF3, HECW2, PDK3, DNAL1, ATXN7L1, POU4F1, UBE2D2, ADNP, CAMK2A, PRR3, TRDMT1, SORL1, HIPK2, RAB22A, FAT3,
UBN2, PKIA, RASAL2, TTC28, NCMAP, DGKB, ST6GALNAC3, REPS2, APC, G3BP2, RPS6KA3, CAMSAP1, MBTD1, FAF2, WDR5, SPAST, ZDHHC9, MTDH, MEF2D, PTGR3, ERG, MAP4K4, NUDT4, ONECUT2, BTRC,
LEPROT, CDK6, RIMKLB, SYNCRIP, TLK1, CTNND1, RC3H1, RUNX1T1, KCTD16, DCC, RAB27B, LRATD1, PHIP, ZNF24, DOK6, SESTD1, BCL11B, GRM5, CDKN2B, AMMECR1
